MP_ABNORMAL_LIVER_IRON_LEVEL
Mus musculus, MSigDB 2026.2.Mm, Mammalian Phenotype Ontology

anomaly in the amount of iron present in the liver tissue

Exact source: MP:0008738

Members (36):
Add2 Ank1 Bcs1l Cckbr Cp Cybrd1 Epb41 Fbxl5 Fdxr Ftl1 Glmp Gt(ROSA)26Sor Hamp Hfe Hjv Hk1 Hyal2 Ireb2 Klf1 Ltf Ndfip2 Nfe2l2 Prkag1 Slc11a2 Slc25a28
Slc31a1 Slc39a2 Slc40a1 Slc48a1 Spta1 Steap3 Tet1 Tfr2 Tfrc Tmprss6 Trib1
